increased protein localization to nuclear periphery
Schizosaccharomyces pombe, PomBase single-locus phenotype annotations

A cell phenotype observed in the vegetative growth phase of the life cycle in which the localization of a protein to the nuclear periphery is increased. The nuclear periphery is the portion of the nuclear lumen proximal to the inner nuclear membrane.

Identifier: FYPO:0005148
Synonyms: increased protein localisation to nuclear periphery; increased protein localization to nuclear periphery during vegetative growth
Parent terms: is a increased protein localization to nucleus during vegetative growth; is a abnormal protein localization to nuclear periphery

Genes whose perturbation gives this phenotype (2):
- ark1 (aurora kinase): ark1-T8 (unknown, Not assayed or wild type, microscopy) PMID:34382912
- cnp1 (centromere-specific histone H3 CENP-A): cnp1-GFP (fusion_or_chimera, Overexpression, microscopy) PMID:25298518
